Organism: Macaca mulatta
Source: Gene Ontology annotations
Aspect: biological process
Evidence codes: IBA biological aspect of ancestor; IEA electronic annotation

Genes annotated directly (4):
- EXOSC2 (exosome component 2): involved in, IBA
- DIS3 (DIS3 homolog, exosome endoribonuclease and 3'-5' exoribonuclease): involved in, IEA
- EXOSC3 (exosome component 3): involved in, IBA; IEA
- EXOSC10 (exosome component 10): involved in, IEA

Further genes annotated to more specific terms (1):
- ZCCHC7 (zinc finger CCHC-type containing 7)

GO term: CUT catabolic process
The chemical reactions and pathways resulting in the breakdown of cryptic unstable transcripts (CUTs).
Identifier: GO:0071034
Synonyms: cryptic unstable transcript catabolic process
Parent terms: is a RNA catabolic process
Child terms with annotated genes: nuclear polyadenylation-dependent CUT catabolic process (2)
